Organism: Homo sapiens
Source: TransmiR v3, ChIP-seq

Level 1: binding at a predicted promoter (44):
hsa-mir-6529, hsa-mir-380, hsa-mir-26b, hsa-mir-758, hsa-mir-8086, hsa-mir-3648-2, hsa-mir-4701, hsa-mir-603, hsa-mir-1179, hsa-mir-494, hsa-mir-10396a, hsa-mir-329-2, hsa-mir-543, hsa-mir-7-2, hsa-mir-411, hsa-mir-329-1, hsa-mir-5009, hsa-mir-1284, hsa-mir-612, hsa-mir-887, hsa-mir-323a, hsa-mir-629, hsa-mir-1193, hsa-mir-379, hsa-mir-614,
hsa-mir-1258, hsa-mir-4799, hsa-mir-620, hsa-mir-8072, hsa-mir-5094, hsa-mir-1296, hsa-mir-6512, hsa-mir-3183, hsa-mir-299, hsa-mir-12136, hsa-mir-6736, hsa-mir-3155a, hsa-mir-9903, hsa-mir-1197, hsa-mir-589, hsa-mir-495, hsa-mir-4663, hsa-mir-6785, hsa-mir-582

Level 2: binding at a promoter supported by high-throughput data (16):
- hsa-mir-593
- hsa-mir-6894
- hsa-mir-6726
- hsa-mir-5692b
- hsa-mir-6825
- hsa-mir-5187
- hsa-mir-4485
- hsa-mir-3679
- hsa-mir-6878
- hsa-mir-6895
- hsa-mir-21
- hsa-mir-4756
- hsa-mir-7976
- hsa-mir-6802
- hsa-mir-6803
- hsa-mir-6804

Transcription factor: EN1 (engrailed homeobox 1)
